# TG(24:1(15Z)/18:1(11Z)/18:3(9Z,12Z,15Z))

Organism: Homo sapiens
Source: Harmonizome dataset HMDB Metabolites of Enzymes
Set type: metabolite
Association: protein-metabolite associations by manual literature curation
Measurement: association by literature curation

Genes (34):
- APOA1 (apolipoprotein A1)
- APOA4 (apolipoprotein A4)
- APOA5 (apolipoprotein A5)
- APOB (apolipoprotein B)
- APOC3 (apolipoprotein C3)
- APOE (apolipoprotein E)
- CD36 (CD36 molecule (CD36 blood group))
- CEL (carboxyl ester lipase)
- CES1 (carboxylesterase 1)
- CETP (cholesteryl ester transfer protein)
- CPT1A (carnitine palmitoyltransferase 1A)
- CPT1B (carnitine palmitoyltransferase 1B)
- CPT2 (carnitine palmitoyltransferase 2)
- DGAT1 (diacylglycerol O-acyltransferase 1)
- DGAT2 (diacylglycerol O-acyltransferase 2)
- LIPA (lipase A, lysosomal acid type)
- LIPC (lipase C, hepatic type)
- LIPE (lipase E, hormone sensitive type)
- LIPF (lipase F, gastric type)
- LIPG (lipase G, endothelial type)
- LPL (lipoprotein lipase)
- MGLL (monoglyceride lipase)
- MOGAT1 (monoacylglycerol O-acyltransferase 1)
- MOGAT2 (monoacylglycerol O-acyltransferase 2)
- MOGAT3 (monoacylglycerol O-acyltransferase 3)
- MTTP (microsomal triglyceride transfer protein)
- P4HB (prolyl 4-hydroxylase subunit beta)
- PLB1 (phospholipase B1)
- PNLIP (pancreatic lipase)
- PNLIPRP1 (pancreatic lipase related protein 1)
- PNLIPRP2 (pancreatic lipase related protein 2 (gene/pseudogene))
- PNPLA3 (patatin like domain 3, 1-acylglycerol-3-phosphate O-acyltransferase)
- PNPLA4 (patatin like domain 4, phospholipase and triacylglycerol lipase)
- SLC27A1 (solute carrier family 27 member 1)

Link: http://www.hmdb.ca/metabolites/HMDB52070
